proteosome-associated autoinflammatory syndrome 2
Xenopus tropicalis, Alliance of Genome Resources disease annotations

A proteasome-associated autoinflammatory syndrome that is characterized by severe inflammatory neutrophilic dermatitis, autoimmunity, and variable immunodeficiency and that has material basis in heterozygous mutation in the POMP gene on chromosome 13q12.

Identifier: DOID:0060914
Synonyms: POMP-RELATED CONDITION; PRAAS2
Parent terms: is a autosomal dominant disease; is a proteasome-associated autoinflammatory syndrome
Evidence codes: IEA electronic annotation

Associated genes (1):
- pomp (proteasome maturation protein): implicated via orthology, IEA based on POMP (Hsa)
